Organism: Homo sapiens
Source: Rat Genome Database disease ontology annotations
Evidence codes: IAGP association of genotype and phenotype

Genes annotated directly (1):
- NSRP1 (nuclear speckle splicing regulatory protein 1): IAGP from ClinVar; IAGP from OMIM; IAGP from ClinVar PMID:25741868

Disease: NEURODEVELOPMENTAL DISORDER WITH SPASTICITY, SEIZURES, AND BRAIN ABNORMALITIES
This disease is an autosomal recessive disorder characterized by global developmental delay apparent in infancy, axial hypotonia, peripheral spasticity, and early-onset seizures of various types and severity. Affected individuals have delayed walking or are unable to walk and show impaired intellectual development with poor or absent speech.
Identifier: DOID:9005951
Synonyms: NEDSSBA; NSRP1-related disorder
Parent terms: is a epilepsy; is a Neurodevelopmental Disorders; is a Muscle Spasticity
